# cysteine-type endopeptidase inhibitor activity involved in apoptotic process

Organism: Homo sapiens
Source: Harmonizome dataset GO Molecular Function Annotations
Set type: molecular function
Association: gene-molecular function associations from curated gene annotations
Measurement: association by literature curation

Stops, prevents or reduces the activity of a cysteine-type endopeptidase involved in the apoptotic process. (Gene Ontology, GO_0043027)

Genes (24):
BIRC7, TNFSF14, SERPINB9, NOL3, PRDX5, BIRC8, RPS6KA1, LEF1, MT3, GAS6, ARRB1, TFAP2B, BIRC3, NAIP, RPS6KA3, DPEP1, XIAP, AVP, CD27, TNFAIP8, BIRC2, SNCA, PRDX3, VIL1

Link: http://amigo.geneontology.org/amigo/term/GO:0043027
